GO term: phosphoacetylglucosamine mutase activity
Species: Homo sapiens
Database: Gene Ontology annotations
Description: Catalysis of the reaction: N-acetyl-alpha-D-glucosamine 1-phosphate = N-acetyl-D-glucosamine 6-phosphate.
Identifier: GO:0004610
Parent terms: is a intramolecular phosphotransferase activity
Aspect: molecular function
Evidence codes: EXP inferred from experiment; IBA biological aspect of ancestor; IDA direct assay; IEA electronic annotation; IMP mutant phenotype; TAS traceable author statement

Genes annotated directly (1):
- PGM3 (phosphoglucomutase 3): enables, IDA PMID:11004509; IMP PMID:24589341; EXP PMID:24698316; EXP PMID:24931394; 3 more
